Organism: Homo sapiens
Source: ENCORI (starBase), predicted sites supported by Argonaute CLIP-seq

Targets (1139):
AAK1, ABAT, ABCB8, ABCG1, ABI2, ABL1, AC025165.3, AC068946.2, AC118553.2, ACACA, ACAP2, ACBD5, ACO2, ACOT7, ACP1, ACTN4, ACTR8, ACVR1B, ACVR2B, ACVRL1, ADAM19, ADAR, ADAT2, ADCY9, ADD2,
ADGRE5, ADIPOR1, ADIPOR2, AEN, AFAP1, AFF4, AGK, AGO1, AGRN, AHCTF1, AHCYL1, AHNAK, AHSA1, AKAP11, AKAP13, AKT2, AL031708.1, AL035461.3, AL049839.2, AL136295.4, ALDH3A2, ALDH4A1, ALKBH5, AMD1, AMFR,
AMMECR1, AMMECR1L, AMOT, ANKFY1, ANKRD40, ANKRD52, ANP32E, ANXA2, ANXA6, AP001931.2, AP002748.5, AP2B1, AP2M1, AP5Z1, APBB1, APH1A, APLP2, APPBP2, ARCN1, ARF3, ARFGAP3, ARHGAP1, ARHGAP11A, ARHGAP29, ARHGEF12,
ARID1A, ARID3A, ARID3B, ARID5B, ARL1, ARL10, ARL2BP, ARL4A, ARL6IP5, ARL8B, ARMH3, ASL, ASPM, ATF3, ATF6, ATG12, ATG9A, ATOSB, ATP11A, ATP2B2, ATP5PD, ATP6V0B, ATRAID, ATRN, ATRNL1,
ATXN1, ATXN2L, ATXN7L3, ATXN7L3B, AZIN1, B3GALT6, B4GALT1, BAP1, BAZ1B, BBS1, BCCIP, BCL2L1, BCL2L2-PABPN1, BCL9L, BCR, BEND4, BGN, BHLHE40, BICRA, BLTP3A, BMP2, BNIP2, BOD1, BRAF, BRD3,
BRD4, BRD9, BRI3BP, BRPF1, BSN, BTBD2, BTBD3, BTBD7, C11orf68, C11orf87, C12orf43, C17orf58, C1orf116, C1orf21, C4orf46, C5orf24, C6orf89, CAB39, CABLES2, CALD1, CALU, CAMK2N1, CAMKV, CAMSAP3, CAND1,
CANX, CAPN2, CAPRIN2, CARM1, CASP2, CAVIN1, CAVIN2, CBLL1, CBX2, CBX3, CCDC117, CCDC124, CCDC93, CCK, CCN5, CCR7, CCT3, CD276, CD44, CD59, CDC23, CDC42BPG, CDC42SE2, CDC50A, CDCA8,
CDK16, CDK18, CDKN1A, CDS2, CEBPG, CELSR1, CELSR3, CEMIP, CENPX, CEP170B, CERK, CGNL1, CHAMP1, CHD5, CHD9, CHP1, CHPT1, CHST14, CIAPIN1, CISH, CIZ1, CLCC1, CLDN12, CLDN7, CLIP3,
CLN8, CLOCK, CLTB, CMYA5, CNIH1, CNOT1, CNOT6, CNTN2, COL5A1, COL6A2, COLGALT1, COQ7, COX15, CPD, CPEB3, CPSF6, CPSF7, CRAMP1, CREB3L2, CREBRF, CRKL, CRLF3, CRLS1, CSRNP3, CTNNA1,
CTNND1, CTSF, CTTNBP2, CUX1, CXCL12, CYB561A3, CYTH1, CYTH3, DBF4, DBN1, DBNDD1, DCBLD2, DCK, DCLRE1B, DCP1A, DCTN5, DCTPP1, DDA1, DDAH1, DDI2, DDX11, DDX3X, DDX51, DDX6, DEDD,
DEK, DEPP1, DESI2, DFFA, DGCR2, DGCR8, DGKQ, DHCR7, DHX36, DIDO1, DIS3, DLAT, DMTF1, DMWD, DMXL2, DNAJB1, DNAJB5, DNAJC10, DNAJC11, DNASE1L1, DNM2, DNMBP, DOLPP1, DOT1L, DR1,
DRC4, DUSP3, DUSP9, DYNC1LI2, DYNLT1, DYRK1A, E2F2, E2F4, EDC3, EEF1A2, EEFSEC, EEIG1, EFHD2, EFNA5, EHD1, EIF2S2, EIF4E2, EIF4EBP2, EIF4G3, ELAVL1, ELK4, ELOF1, ELOVL2, EMCN, EMP1,
EMSY, ENHO, ENSA, ENTPD6, ENTR1, EPAS1, EPB41L4B, EPHA7, ERGIC1, ERI2, ERLIN2, ESRRA, ESYT1, EXOC8, FAABTP, FAAP100, FADD, FADS1, FADS2, FAM168B, FAM219B, FAM43A, FAM8A1, FAT3, FBXL20,
FBXO31, FBXO41, FBXW11, FCF1, FCHSD2, FGF12, FGF2, FGFBP3, FGFR3, FIGNL2, FKBP10, FKBP4, FKBP5, FKBP8, FKBP9, FKTN, FLII, FLNA, FMNL3, FNDC4, FOSL1, FOSL2, FOXD1, FOXJ3, FOXK1,
FOXN2, FOXRED2, FRMD4A, FRS2, FSCN1, FSTL1, FURIN, FXN, FYCO1, FYTTD1, FZD4, FZD5, GALNT3, GALNT6, GATA2, GATA4, GATA6, GATAD2A, GCOM1, GDAP1, GET1, GET4, GFPT1, GLOD4, GLS,
GLT8D1, GLUD1, GLYR1, GNA12, GNA13, GNG12, GNPNAT1, GNS, GOLGA3, GORASP1, GOT2, GPATCH4, GPM6B, GPR107, GPR161, GPR180, GPT2, GRHL2, GRPEL1, GSTA4, GUCD1, GYS1, H2AZ1, H2AZ2, HACD2,
HAPSTR1, HARS1, HAS3, HECTD2, HERC2, HGSNAT, HIC2, HIPK2, HIPK3, HIVEP3, HMBS, HMGA1, HMGCR, HMGCS1, HNRNPA1, HNRNPC, HNRNPH1, HOXB3, HOXD1, HSDL1, HSPA12A, HSPB8, HTT, IBA57, ICE2,
IGF1R, IGF2BP1, IGFBP4, IL6ST, ILF3, INHBB, INO80E, INPP5A, INTS4, IPO4, IPO9, IQSEC1, IRAK1, IRF2BP2, IRF4, IRGQ, ISCA1, ITGA2, ITGA5, ITPRID2, ITPRIPL2, JADE2, JAG1, JCAD, JDP2,
JPT2, JRK, JUNB, JUP, KCNH8, KCNIP2, KCNJ10, KCNJ11, KCNK6, KCTD10, KCTD16, KCTD20, KCTD7, KDM2A, KDM5A, KDM5C, KLF16, KLHDC10, KLHL21, KLK4, KMT2A, KMT2C, KMT2D, KMT2E, KMT5B,
KNOP1, KPNA6, KPNB1, KRABD4, KREMEN2, KRI1, L3MBTL2, LAMTOR5, LAPTM4B, LBH, LDB3, LDLRAD2, LETM1, LIFR, LIPG, LLGL2, LMNB2, LNPEP, LONRF2, LOXL2, LPCAT4, LPGAT1, LPL, LRPAP1, LRRC14,
LRRC20, LRRC59, LRRC8A, LRRFIP2, LUC7L2, MACROH2A1, MAFG, MAFK, MAGI3, MAMLD1, MAP1B, MAP3K21, MAPK1, MAPK8, MAPKAPK3, MARCKS, MARCKSL1, MARK2, MAZ, MBIP, MCCC2, MED26, MED28, MEF2D, METTL16,
MEX3A, MFSD12, MGAT3, MGAT5, MICAL3, MICALL1, MIEF1, MKLN1, MKNK2, MLEC, MLXIP, MMP14, MMS19, MNT, MOCS1, MOGS, MPZL2, MREG, MRFAP1, MROH7-TTC4, MRPL19, MRPS16, MRTFB, MSI2, MSL2,
MSRB3, MTAP, MTCH1, MTG2, MUC3A, MXD4, MYH9, MYO18A, MYO1B, MYORG, MYZAP, NAA15, NAA60, NAPG, NARF, NAT9, NCAPD2, NCAPG, NCEH1, NCK1, NCOA3, NCOR2, NCR3LG1, NDFIP2, NDRG3,
NDST1, NDUFA11, NECTIN1, NEDD4L, NEIL3, NEO1, NEU3, NF1, NFAT5, NFATC2IP, NFIX, NFX1, NHERF1, NHLRC2, NHSL3, NID1, NIPSNAP1, NIPSNAP2, NISCH, NKX3-1, NMNAT2, NOL9, NOTCH2, NPHP3, NPLOC4,
NR1H2, NR2C2, NR2F6, NR3C1, NR4A1, NRF1, NRP1, NSG2, NT5DC1, NT5DC3, NT5E, NUAK2, NUB1, NUCB1, NUDCD3, NUDT15, NUDT19, NUFIP2, NUMB, NUP155, NUP160, NUP210, NUP58, NYNRIN, OAZ1,
OGFOD1, ONECUT2, OPA3, OPN3, ORAI1, OSBPL3, PABPN1, PAFAH1B1, PAG1, PAICS, PAIP2, PAK1, PAK2, PAK4, PANK2, PANK3, PAPOLA, PARD6G, PCBD1, PCDH1, PCGF2, PCNX3, PCYOX1, PDCD7, PDE4B,
PDIA4, PDIK1L, PDK1, PDLIM5, PDS5A, PDXP, PDZD2, PEAK1, PEBP1, PEF1, PEG10, PEX19, PEX5, PFN2, PGR, PGRMC1, PHB2, PHC1, PHC3, PHF13, PHF20, PHF21A, PHF5A, PHLDA1, PI15,
PI4K2A, PI4KB, PIGS, PIGX, PIK3C2B, PIK3R1, PIK3R3, PIM2, PIM3, PINX1, PIP4K2A, PIP5K1C, PITPNA, PITPNM2, PKDCC, PKM, PKN2, PKP4, PLAGL2, PLCG1, PLEC, PLEKHA2, PLEKHB1, PLEKHG5, PLEKHO2,
PLOD1, PLP2, PLPP2, PLXND1, PMEPA1, PMF1, PMP22, PNPLA3, PNPO, PODXL, POFUT1, POGK, POLA2, POLR2C, POLR2D, POLR2G, POU2F1, PPARA, PPAT, PPFIA2, PPIL2, PPM1K, PPP1CA, PPP1R8, PPP2R2C,
PPP3R1, PPP4R1, PPRC1, PRDM1, PREPL, PRKAA1, PRKAA2, PRKAB1, PRKACA, PRKAR1A, PRKAR2A, PRKCE, PRKDC, PRMT3, PRRC2C, PRRX1, PSMA1, PSMD1, PSME3, PTAR1, PTBP2, PTGES3, PTGFRN, PTK2, PTPA,
PTPN11, PTPRE, PTPRF, PTPRJ, PTPRT, PTTG1IP, PUS7L, PVR, PWP1, PXDN, PXN, QDPR, QSOX2, R3HDM4, RAB10, RAB13, RAB18, RAB1B, RAB29, RABEP1, RACGAP1, RAI1, RALGAPB, RAN, RANBP10,
RAP1A, RAPGEF5, RAPH1, RBM14, RBM14-RBM4, RBM22, RBM33, RBM4, RBM8A, RBMS1, RBX1, RC3H2, RCBTB1, RCC2, RCN1, RCN3, RDH10, RDH11, REPIN1, REST, RFC1, RFNG, RFWD3, RFX7, RGS16,
RGS3, RHBDD1, RHOB, RIC8A, RIMOC1, RIMS4, RIPOR1, RIT1, RLIG1, RMND5A, RNF10, RNF168, RNF169, RNF213, RNF43, RPL13A, RPL15, RPL23A, RPL31, RPN2, RPS6KA2, RPS6KA3, RREB1, RSAD1, RSL1D1,
RTL10, RTN3, RUBCN, RUNX3, RUSF1, S1PR1, SAMD1, SAMD10, SAR1B, SARAF, SARM1, SBDS, SBF1, SBK1, SCAMP4, SCD, SCML1, SCRG1, SDAD1, SDC1, SEC13, SEC61A1, SEC63, SECISBP2L, SEH1L,
SELENOT, SELENOW, SEMA6A, SEMA6C, SEMA7A, SEPTIN3, SERINC1, SERPINA3, SERPINE1, SERPINE2, SESN2, SESTD1, SETD5, SETD7, SEZ6, SF3A1, SFSWAP, SFT2D2, SFT2D3, SFXN5, SGCB, SGPL1, SH3BP2, SH3GL1, SH3GLB2,
SH3PXD2B, SHANK3, SHISA5, SHPK, SIAH2, SIK1, SIN3B, SIRPA, SKP1, SKP2, SLC11A2, SLC1A4, SLC22A23, SLC25A13, SLC25A6, SLC26A2, SLC29A1, SLC29A4, SLC2A1, SLC31A1, SLC35A4, SLC35F2, SLC36A1, SLC38A1, SLC38A2,
SLC38A7, SLC39A14, SLC39A9, SLC44A1, SLC50A1, SLC5A3, SLC60A1, SLC6A6, SLC6A8, SLC71A1, SLC7A1, SLC7A2, SLC7A5, SLC7A6, SLC7A6OS, SLF2, SMAD2, SMAD5, SMG9, SMURF1, SMURF2, SNAP23, SNRNP40, SNX10, SOBP,
SORBS2, SOS1, SOX6, SOX7, SPATA2, SPATA2L, SPATS2, SPIN1, SPNS1, SPON2, SPOPL, SPRY4, SPTAN1, SRC, SREBF2, SRGAP1, SRRM4, SRSF10, SRSF2, SRSF3, SRSF4, SRSF8, SSH1, SSH2, STEAP2,
STING1, STK24, STK35, STK40, STUB1, STX1B, STYX, SUCO, SUN1, SURF6, SUSD1, SUSD6, SYNRG, SYS1, TACC1, TAF1, TAF2, TAF4, TAF5L, TANC2, TAOK2, TBC1D12, TBC1D16, TBC1D20, TBCK,
TBL1X, TBX2, TBX3, TCF12, TCF3, TCOF1, TECPR2, TENT4B, TENT5A, TFCP2L1, TGFB2, TGFBI, TGFBR3, TGOLN2, THAP11, THUMPD1, TICRR, TIMM50, TIMP2, TINF2, TIPARP, TLE3, TM9SF2, TMEM167A, TMEM18,
TMEM181, TMEM184A, TMEM184B, TMEM245, TMEM259, TMEM39B, TMEM50A, TMEM51, TMEM86A, TMTC1, TMX3, TNRC6B, TNRC6C, TNS1, TNS3, TOB2, TOLLIP, TOR1B, TP53, TP53I11, TP53INP2, TRABD, TRAM2, TRAPPC10, TRIB1,
TRIM4, TRIM44, TRIM8, TRMT61A, TRMU, TRPV1, TSC22D2, TSFM, TSPAN14, TTC38, TTC4, TTC5, TTL, TTR, TUBA1A, TUBA1B, TUBA1C, TUBGCP2, TULP4, TWF1, TXLNA, U2SURP, UBE2A, UBE2K, UBE2W,
UBE2Z, UBL4A, UBQLN1, UBR1, UCK1, UHMK1, UNG, USP14, USP38, USP53, USP7, VAMP2, VANGL1, VANGL2, VAT1, VAT1L, VEZF1, VKORC1L1, VMP1, VPS35, VPS37B, VPS37C, WARS1, WASL, WDCP,
WDFY2, WDR7, WDR75, WNT5A, WSB1, WSB2, WTAP, WWP2, WWTR1, XPNPEP3, XPO5, XRCC3, XRN1, XYLB, YPEL2, YWHAG, YWHAQ, Z83844.2, ZBTB20, ZBTB34, ZBTB43, ZBTB46, ZBTB47, ZBTB5, ZC3H18,
ZC3H7B, ZC3HAV1, ZC3HAV1L, ZCCHC24, ZDHHC2, ZDHHC9, ZER1, ZFHX3, ZFP36L2, ZHX1, ZKSCAN1, ZMIZ1, ZMIZ2, ZMYM3, ZNF134, ZNF189, ZNF207, ZNF213, ZNF236, ZNF317, ZNF331, ZNF460, ZNF503, ZNF507, ZNF512B,
ZNF595, ZNF609, ZNF623, ZNF638, ZNF652, ZNF704, ZNF710, ZNF740, ZNF746, ZNF770, ZNF772, ZNF776, ZNF792, ZRANB1

microRNA: hsa-miR-378a-3p
